Organism: Homo sapiens
Source: Harmonizome dataset HMDB Metabolites of Enzymes
Set type: metabolite
Association: protein-metabolite associations by manual literature curation
Measurement: association by literature curation

Genes (42):
ABHD4, ATP10A, ATP10B, ATP10D, ATP11A, ATP11B, ATP11C, ATP8A1, ATP8A2, ATP8B1, ATP8B2, ATP8B3, ATP8B4, ATP9A, CEPT1, NAPEPLD, PEBP1, PEBP4, PEMT, PISD, PLA2G10, PLA2G12B, PLA2G1B, PLA2G2D, PLA2G2E,
PLA2G2F, PLA2G3, PLA2G4A, PLA2G4B, PLA2G5, PLA2G6, PLD1, PLD2, PLD3, PLD4, PLSCR1, PLSCR2, PLSCR3, PLSCR4, PLSCR5, PLTP, SELENOI

Gene list: PE(22:5(4Z,7Z,10Z,13Z,16Z)/22:5(4Z,7Z,10Z,13Z,16Z))
Link: http://www.hmdb.ca/metabolites/HMDB09637
